Gene set: Hemoglobinemia
Species: Homo sapiens
Database: Enrichr library Rare Diseases AutoRIF Gene Lists
Set type: genes associated with a disease
Resource: https://amp.pharm.mssm.edu/geneshot/

Genes (38):
ABO ACE AGA ATM BOLL C3 C4B C5 C9 CARS1 CAST CD4 CD55 CD59 CRP DBP EPO ERCC2 F2 G6PD GAN GSTP1 HBA1 HBB IL6
KY LPO MAL MARCO OSM PKD2 POLI PRL PTGS2 RAN RHO SCD TNF
